Compounds and their targets, Probes & Drugs
Organism: Homo sapiens
Each line gives the genes, then the name.

TSPO (biochemical pActivity 9.09) -> Benzothiazepine analog 8
TSPO (biochemical pActivity 9.15; cellular pActivity 7.61) -> (R)PK-11195
TSPO (biochemical pActivity 9.34) -> PD174870
TSPO (biochemical pActivity 9.35) -> PD174871
TSPO (biochemical pActivity 9.38) -> Benzothiazepine analog 1
TSPO (biochemical pActivity 9.51) -> PMID27607364-Compound-63
TSPO (biochemical pActivity 9.57) -> PD174929
TSPO (biochemical pActivity 9.66) -> DAA1106
TSPO (biochemical pActivity 9.96) -> Benzoxazepine analog 1
TSPO (covalent; biochemical pActivity 7.3) -> PD168853
TSPO (covalent; biochemical pActivity 7.42) -> PD168852
TSPO (modulator) -> DIAZEPINOMICIN
TSPO (modulator) -> TRO40303
TTBK1 (biochemical pActivity 5.52; cellular pActivity 5.39); TTBK2 (biochemical pActivity 5.38) -> PD218092
TTBK1 (biochemical pActivity 6.1); TTBK2 (biochemical pActivity 5.78) -> PD242826
TTBK1 (biochemical pActivity 8.01; cellular pActivity 6.94) -> PD128621
TTBK1 (inhibitor; biochemical pActivity 6.62); TTBK2 (biochemical pActivity 5.38) -> TTBK1-IN-2
TTBK1 (inhibitor; biochemical pActivity 8.57; cellular pActivity 6.5); TTBK2 (inhibitor; biochemical pActivity 8.8); MAP3K14 (biochemical pActivity 5.96) -> TTBK1-IN-1
TTBK2 (biochemical pActivity 8.57); TTBK1 (biochemical pActivity 8.8) -> (R)-TTBK1-IN-1
TTK (biochemical pActivity 6.72); EGFR (covalent; biochemical pActivity 7.04) -> PD137170
TTK (biochemical pActivity 7.3) -> Mps1-IN-3
TTK (biochemical pActivity 7.72); AURKA (biochemical pActivity 6.32) -> PD081845
TTK (biochemical pActivity 7.77); AURKB (biochemical pActivity 6.72); INCENP (biochemical pActivity 6.72) -> PD081462
TTK (biochemical pActivity 7.8); AURKB (biochemical pActivity 5.3); INCENP (biochemical pActivity 5.3) -> PD083668
TTK (biochemical pActivity 7.85); AURKB (biochemical pActivity 6.01); INCENP (biochemical pActivity 6.01) -> PD084300
TTK (biochemical pActivity 7.92; cellular pActivity 6.17); MPEG1 (biochemical pActivity 7.26) -> PD128512
TTK (biochemical pActivity 8.08); AURKB (biochemical pActivity 5.55); INCENP (biochemical pActivity 5.55) -> PD081183
TTK (biochemical pActivity 8.1); AURKA (biochemical pActivity 5.64) -> PD080831
TTK (biochemical pActivity 8.22) -> PD082161
TTK (biochemical pActivity 8.24) -> MPS1/TTK Inhibitor
TTK (biochemical pActivity 8.24); CYP3A4 (biochemical pActivity 4.72) -> PD081945
TTK (biochemical pActivity 8.55); AURKB (biochemical pActivity 5.96); INCENP (biochemical pActivity 5.96) -> PD080710
TTK (biochemical pActivity 8.57); AURKA (biochemical pActivity 5.7); KDR (biochemical pActivity 5.54) -> PD084519
TTK (biochemical pActivity 8.59); AURKB (biochemical pActivity 7.24); INCENP (biochemical pActivity 7.24) -> PD082684
TTK (biochemical pActivity 8.6); AURKB (biochemical pActivity 5.92); INCENP (biochemical pActivity 5.92) -> PD088656
TTK (biochemical pActivity 8.85); AURKB (biochemical pActivity 6.44); INCENP (biochemical pActivity 6.44) -> PD084825
TTK (biochemical pActivity 8.96); AURKB (biochemical pActivity 6.1); INCENP (biochemical pActivity 6.1) -> PD083871
TTK (biochemical pActivity 9.03); CYP3A4 (biochemical pActivity 5.03) -> PD081061
TTK (biochemical pActivity 9.05; cellular pActivity 8.33) -> NTRC 0066-0
TTK (biochemical pActivity 9.15); CYP3A4 (biochemical pActivity 6.33) -> PD083295
